Organism: Drosophila melanogaster
Source: FlyEnrichr library GO Biological Process GeneRIF
Set type: genes linked to the term through PubMed papers that mention both

Genes (9):
- 248485
- 192347
- Dop1R2 (Dopamine 1-like receptor 2)
- kay (kayak)
- cac (cacophony)
- Jra (Jun-related antigen)
- Atx2 (Ataxin-2)
- Fmr1 (Fragile X messenger ribonucleoprotein 1)
- S6kII (Ribosomal protein S6 kinase II)

Set: long-term synaptic potentiation (GO:0060291)
